Phenotype: Interictal EEG abnormality
Species: Homo sapiens
Database: Human Phenotype Ontology gene annotations
Description: Interictal refers to a period of time between epileptic seizures. Electroencephalographic (EEG) patterns are important in the differential diagnosis of epilepsy, and the EEG is almost always abnormal during a seizure. Some persons with seizures may show EEG abnormalities between seizures, while others do not. In some cases, multiple interictal EEGs must be recorded before an abnormality is observed. In most cases the electrographic pattern of seizure onset is completely different from the activity recorded during interictal discharge.
Identifier: HP:0025373
Parent terms: is a EEG abnormality
Child terms with annotated genes: Normal interictal EEG (5); Interictal epileptiform activity (333); Continuous spike and waves during slow sleep (11); Absent posterior alpha rhythm (1); Increased theta frequency activity in EEG (11)
Further genes annotated only to more specific terms: 317

Genes with this phenotype in their diseases (29):
- ABCB7 (ATP binding cassette subfamily B member 7): X-linked sideroblastic anemia with ataxia (OMIM:301310, 1/1)
- AKT3 (AKT serine/threonine kinase 3): Hemimegalencephaly (ORPHA:99802, very frequent)
- CD274 (CD274 molecule): infantile onset multisystem autoimmune disease 5 (OMIM:621235, 1/2)
- CPLX1 (complexin 1): Myoclonic epilepsy of infancy (ORPHA:86909, frequent)
- DEPDC5 (DEP domain containing 5, GATOR1 subcomplex subunit): Familial focal epilepsy with variable foci (ORPHA:98820, frequent)
- ELFN1 (extracellular leucine rich repeat and fibronectin type III domain containing 1): Dursun-Ozgul neurodevelopmental syndrome (OMIM:621344, 5/5)
- EPG5 (ectopic P-granules 5 autophagy tethering factor): neurodevelopmental disorder with parkinsonism or other movement abnormalities (OMIM:621506, 2/2)
- FDXR (ferredoxin reductase): multiple mitochondrial dysfunctions syndrome 9B (OMIM:620887, 4/9)
- GRIN2A (glutamate ionotropic receptor NMDA type subunit 2A): Landau-Kleffner syndrome (ORPHA:98818, very frequent)
- GYS1 (glycogen synthase 1): glycogen storage disease due to muscle and heart glycogen synthase deficiency (OMIM:611556, 1/1)
- KLHL20 (kelch like family member 20): neurodevelopmental disorder with early-onset seizures, facial dysmorphism, and behavioral abnormalities (OMIM:621390, 9/11)
- MDGA2 (MAM domain containing glycosylphosphatidylinositol anchor 2): developmental and epileptic encephalopathy 122 (OMIM:621608, 2/2)
- MMADHC (metabolism of cobalamin associated D): methylmalonic acidemia cblD type (OMIM:620953, 1/1)
- MTOR (mechanistic target of rapamycin kinase): Hemimegalencephaly (ORPHA:99802, very frequent)
- NDC1 (NDC1 transmembrane nucleoporin): neurodevelopmental disorder with achalasia, polyneuropathy, and alacrima (OMIM:621328, 2/6)
- NPRL2 (NPR2 like, GATOR1 complex subunit): Familial focal epilepsy with variable foci (ORPHA:98820, frequent)
- NPRL3 (NPR3 like, GATOR1 complex subunit): Familial focal epilepsy with variable foci (ORPHA:98820, frequent)
- PIK3CA (phosphatidylinositol-4,5-bisphosphate 3-kinase catalytic subunit alpha): Hemimegalencephaly (ORPHA:99802, very frequent)
- PPP2R5C (protein phosphatase 2 regulatory subunit B'gamma): Houge-Janssens syndrome 4 (OMIM:621185, 10/12)
- RNF13 (ring finger protein 13): RNF13-related severe early-onset epileptic encephalopathy (ORPHA:544503, frequent)
- RNU2-2 (RNA, U2 small nuclear 2): developmental and epileptic encephalopathy 119 (OMIM:621304, 2/2)
- SCN3A (sodium voltage-gated channel alpha subunit 3): Familial focal epilepsy with variable foci (ORPHA:98820, frequent)
- SCN8A (sodium voltage-gated channel alpha subunit 8): Myoclonic epilepsy of infancy (ORPHA:86909, frequent)
- SLC2A1 (solute carrier family 2 member 1): encephalopathy due to GLUT1 deficiency (OMIM:606777, 2/2)
- SPOUT1 (SPOUT domain containing methyltransferase 1): neurodevelopmental disorder with poor growth, seizures, and brain abnormalities (OMIM:621154, 1/11)
- SV2A (synaptic vesicle glycoprotein 2A): developmental and epileptic encephalopathy 113 (OMIM:620772, 1/1)
- TBC1D24 (TBC1 domain family member 24): Myoclonic epilepsy of infancy (ORPHA:86909, frequent)
- TRA2B (transformer 2 beta homolog): Ramond-Elliott neurodevelopmental syndrome (OMIM:621421, 4/8)
- UGGT1 (UDP-glucose glycoprotein glucosyltransferase 1): Congenital disorder of glycosylation, type IICC (OMIM:621381, 5/7)

Genes in whose patients this phenotype was looked for and not seen (2):
- SLC6A17 (solute carrier family 6 member 17): intellectual developmental disorder, autosomal recessive 48 (OMIM:616269, 0/1)
- TBCB (tubulin folding cofactor B): neurodevelopmental disorder with behavioral abnormalities and childhood-onset spastic paraplegia (OMIM:621382, 0/9)
